# L-tryptophan 2,3-dioxygenase activity

Organism: Bos taurus
Source: Gene Ontology annotations
Aspect: molecular function
Evidence codes: IBA biological aspect of ancestor; IEA electronic annotation; ISS sequence or structural similarity

Catalysis of the reaction: L-tryptophan + O2 = N-formyl-L-kynurenine.

Genes annotated directly (3):
- IDO1 (indoleamine 2,3-dioxygenase 1): enables, IEA
- IDO2 (indoleamine 2,3-dioxygenase 2): enables, IBA
- TDO2 (tryptophan 2,3-dioxygenase): enables, IEA; ISS; IBA

Identifier: GO:0004833
Synonyms: indoleamine-pyrrole 2,3-dioxygenase activity; tryptophan 2,3-dioxygenase activity
Parent terms: is a oxidoreductase activity, acting on single donors with incorporation of molecular oxygen, incorporation of two atoms of oxygen
